Term: pons
Species: Rattus norvegicus
Database: TISSUES (Jensen lab), knowledge channel; confidence from 1 to 5
Description: A broad mass of chiefly transverse nerve fibers conspicuous on the ventral surface of the brain of man and lower mammals at the anterior end of the medulla oblongata.
Identifier: BTO:0001101
Parent terms: part of brain stem; part of metencephalon
Aspect: BrendaTissueOBO

Genes annotated directly (1):
- Mdga2 (MAM domain containing glycosylphosphatidylinositol anchor 2): confidence 4, UniProtKB-RC
